Alcaftadine H1-Antihistamine Action
Homo sapiens, SMPDB, Enrichment Map gene sets

Identifier: SMP0062881

Genes (8):
- NFKB1 (nuclear factor kappa B subunit 1)
- HRH1 (histamine receptor H1)
- GNG2 (G protein subunit gamma 2)
- PLCB1 (phospholipase C beta 1)
- ITPR1 (inositol 1,4,5-trisphosphate receptor type 1)
- GNB1 (G protein subunit beta 1)
- PRKCB (protein kinase C beta)
- GNAQ (G protein subunit alpha q)
